# ixazomib

Organism: Homo sapiens
Source: Probes & Drugs

Targets (44):
- ADRM1 (ADRM1 26S proteasome ubiquitin receptor): inhibitor; drug target
- CLPP (caseinolytic mitochondrial matrix peptidase proteolytic subunit): covalent; biochemical pActivity 5.36
- NFKB1 (nuclear factor kappa B subunit 1): cellular pActivity 8.21
- NFKB2 (nuclear factor kappa B subunit 2): cellular pActivity 8.21
- NLRP3 (NLR family pyrin domain containing 3): cellular pActivity 6.7
- PDE4A (phosphodiesterase 4A): biochemical pActivity 4.53
- PSMA1 (proteasome 20S subunit alpha 1): biochemical pActivity 7.82
- PSMA2 (proteasome 20S subunit alpha 2): biochemical pActivity 7.82
- PSMA3 (proteasome 20S subunit alpha 3): biochemical pActivity 7.82
- PSMA4 (proteasome 20S subunit alpha 4): biochemical pActivity 7.82
- PSMA5 (proteasome 20S subunit alpha 5): biochemical pActivity 7.82
- PSMA6 (proteasome 20S subunit alpha 6): biochemical pActivity 7.82
- PSMA7 (proteasome 20S subunit alpha 7): biochemical pActivity 7.82
- PSMA8 (proteasome 20S subunit alpha 8): biochemical pActivity 7.82
- PSMB1 (proteasome 20S subunit beta 1): biochemical pActivity 7.51
- PSMB10 (proteasome 20S subunit beta 10): biochemical pActivity 7.82
- PSMB11 (proteasome subunit beta 11): biochemical pActivity 7.82
- PSMB2 (proteasome 20S subunit beta 2): biochemical pActivity 7.82
- PSMB3 (proteasome 20S subunit beta 3): biochemical pActivity 7.82
- PSMB4 (proteasome 20S subunit beta 4): biochemical pActivity 7.82
- PSMB5 (proteasome 20S subunit beta 5): biochemical pActivity 7.82
- PSMB6 (proteasome 20S subunit beta 6): biochemical pActivity 7.82
- PSMB7 (proteasome 20S subunit beta 7): biochemical pActivity 7.82
- PSMB8 (proteasome 20S subunit beta 8): biochemical pActivity 7.82
- PSMB9 (proteasome 20S subunit beta 9): biochemical pActivity 7.82
- PSMC1 (proteasome 26S subunit, ATPase 1): inhibitor; drug target
- PSMC2 (proteasome 26S subunit, ATPase 2): inhibitor; drug target
- PSMC3 (proteasome 26S subunit, ATPase 3): inhibitor; drug target
- PSMC4 (proteasome 26S subunit, ATPase 4): inhibitor; drug target
- PSMC5 (proteasome 26S subunit, ATPase 5): inhibitor; drug target
- PSMC6 (proteasome 26S subunit, ATPase 6): inhibitor; drug target
- PSMD1 (proteasome 26S subunit, non-ATPase 1): inhibitor; drug target
- PSMD11 (proteasome 26S subunit, non-ATPase 11): inhibitor; drug target
- PSMD12 (proteasome 26S subunit, non-ATPase 12): inhibitor; drug target
- PSMD13 (proteasome 26S subunit, non-ATPase 13): inhibitor; drug target
- PSMD14 (proteasome 26S subunit, non-ATPase 14): inhibitor; drug target
- PSMD2 (proteasome 26S subunit ubiquitin receptor, non-ATPase 2): inhibitor; drug target
- PSMD3 (proteasome 26S subunit, non-ATPase 3): inhibitor; drug target
- PSMD4 (proteasome 26S subunit ubiquitin receptor, non-ATPase 4): inhibitor; drug target
- PSMD6 (proteasome 26S subunit, non-ATPase 6): inhibitor; drug target
- PSMD7 (proteasome 26S subunit, non-ATPase 7): inhibitor; drug target
- PSMD8 (proteasome 26S subunit, non-ATPase 8): inhibitor; drug target
- RELA (RELA proto-oncogene, NF-kB subunit): cellular pActivity 8.21
- SEM1 (SEM1 26S proteasome subunit): inhibitor; drug target
